Set: pregnancy
Species: Homo sapiens
Database: Harmonizome dataset GeneRIF Biological Term Annotations
Set type: biological term
Association: gene-biological term associations from literature-supported statements describing functions of genes
Measurement: association by literature curation

Genes (565):
NPPA, IL16, CYP2C9, DEFB1, CALCA, VEGFA, GLUL, PTH, MAP1LC3A, KL, KLF9, CCR2, NCR3, HGF, FLT1, EGLN2, EPO, BMP15, CX3CR1, IGFBP3, REN, HLA-G, KIR2DL1, CYP1A2, RASSF1,
FOLR1, IGF2, PLAU, ADA, FOXP3, MIR223, KLRK1, TP73, NR1I3, RBP4, TLR9, GAS6, ITGB1, CXCL8, DNMT3B, LGALS13, CDH1, PDCD1, F8, PGK1, PAPPA2, PPP1R13L, ADIPOQ, FADS2, NAT2,
NCAM1, KNG1, CYP51A1, GLS, ANG, S100A9, APOD, PROP1, HIF1A, DROSHA, GADD45A, IL18, CXCR3, ANXA5, SLC6A2, PPARG, PRKAR2A, C4A, GAPDHS, CKB, KCNN3, LHB, ENPP2, GRN, CRHR2,
DHFR, BHMT, ADARB1, ADAM17, TPO, GPX1, PHLDA2, PROZ, AR, RGS3, CXCL6, GSTT1, CHRNA7, PLAT, MIR146A, IL6, CD46, IL2, KIT, CXCL14, SERPINC1, KISS1R, CYP27B1, IL1RN, IL33,
IL4, JAK2, FBN1, CHRNA5, C3, CD209, LHCGR, HLA-DQB1, CD82, GSTM1, SGCE, IDO1, DNMT1, F5, CGB5, HLA-E, CFB, AHRR, UCN, TNFRSF1A, APLN, ABCC9, SLC6A6, CD28, FGF21,
ESR2, EGR1, SLC6A8, SOCS3, AFP, PGR, F7, TTR, HTR1A, LGALS1, TALDO1, GHRL, GCG, AGER, AGT, COMT, SMN2, ANGPT1, POMC, TRIM33, CYP2D6, FAAH, ACE2, AQP2, LGALS9,
SERPINB5, TTPA, SCNN1A, AZGP1, MCAM, MIR19B1, TNF, DAG1, VHL, ARHGDIA, FASLG, STAT3, GLO1, KITLG, SERPINE2, CARTPT, IL11, HABP2, HSPA8, TRO, IGFBP1, PAEP, TP53, HTRA1, ALOX5,
RARRES2, TNFSF10, FSTL3, CST3, DICER1, TEK, PRR15, ALAD, FCGR1BP, NEWENTRY, GPER1, LNPEP, SGK1, ERVW-1, BBS12, NME1, RAN, ICAM1, ATP6AP2, HNF4A, AS3MT, FSHR, TFPI, CXCR4, IL10,
MGAT5, ABCC2, TP63, CXCR2, SLC19A1, ADRB3, HRG, TFAP2A, RUNX3, MYD88, PROCR, NLRP7, ATP2B4, RLN1, THBS1, ESRRG, AGTR1, PROKR1, EDN1, CCR5, ELN, PEG10, F12, NR3C1, FBXW7,
CTNNB1, GSTP1, ERAP1, CNR2, AQP1, ESR1, SLC2A4, NTRK2, SLC38A3, OLR1, SERPIND1, TNFRSF8, HAS2, LILRB1, MTHFD1, MMP9, HAVCR2, SELL, PPP1R12A, TGFB1, CD44, PRDX3, RGS2, MIR125A, OXT,
HAS1, HSD11B2, TERT, F13A1, BSG, LPAR1, F13B, CXCL10, INHA, NFKB1, DNAAF4, HMOX1, CCN2, AGTR2, FTO, A2M, CETN2, CSF1, KMT2A, CTH, MUC1, FABP7, CEBPB, CYP2B6, PEPD,
GJA1, NOS3, BRCA1, FMR1, CSF2, ACVR2A, ERAP2, FADS1, FOXO1, PAPPA, CKM, DNMT3A, FCN2, TIMP1, SAA1, INS, ADAMTS13, EBAG9, CRHR1, MIF, ZEB1, KDR, PPARA, BIRC5, PROC,
CYP1A1, GABRA2, IGF2BP3, BRCA2, ACADM, MTR, PIBF1, LRP1, TIMP2, HDC, ACVR1, NR1I2, AQP9, CHRNB4, CRCP, SLCO1B1, CRKL, ZEB2, ENG, TGM2, ADM2, MET, S100A8, CD177, NCR1,
TPM4, IGHE, SLCO1A2, MDM2, MFGE8, AGRP, INHBB, MIR429, IL6R, AQP4, CGA, PGF, HBA2, CYP24A1, TRPM6, EGF, ARF6, CNR1, KCNJ8, PSG1, HNF1A, MBL2, CD200, STMN1, HPGD,
MTNR1A, FGA, PRM1, CRP, NEDD8, RNF2, CYP2C19, PROS1, CYP19A1, PRKCA, ACR, THBD, KMO, HLA-DRB1, IL11RA, CD247, IFNG, SLCO1B3, IL1A, PPP1R14A, IL23A, VDR, NPPB, TLR4, BCHE,
NAMPT, DPP4, BMI1, INHBA, SLC2A1, ACVR1B, CCL24, KCNJ11, SLC6A4, H19, GALNT2, ABCC1, AHSP, GSN, AVP, ABCC8, VWF, CRHBP, ABCB1, HSPA5, GALT, P4HB, MICA, HSPA1A, CD274,
MIR200B, HSP90B1, GC, FGB, IL15, HSD11B1, IL12B, IL22, IL13, ADGRL3, F2RL1, SOD2, XDH, CTLA4, PGRMC1, TCF7L2, PRM2, IL17A, ADH1C, HSPA6, ADM, F2R, ESRRA, PON1, MIR16-1,
PROKR2, LIPG, PRG2, HLA-C, PDE8B, MAOA, CYP21A2, CRH, CHRNA3, ADCYAP1, DRD4, ACHE, GNAS, NOS2, CDC42, MAD2L1, ORM1, MRC1, GDF15, PTGS2, ABCB11, LEP, FAS, MIR17, FCN3,
TXNDC8, ARG2, CYP3A4, TAC3, GNB3, CD160, PRDX4, TSLP, CR2, CPB2, ADRB2, CCNL1, KCTD8, LIFR, ABCB4, FSHB, IL1B, BDKRB2, TGFA, INSR, ITGB3, ACVR2B, GCK, TPH2, STAR,
UCN2, SPATA16, AFM, CLIC3, CD40, NR1H4, OXTR, IGF1R, IL2RA, APOE, FNDC5, ADAM12, MT-ND1, IGF1, CYP2E1, PMM2, SERPINE1, LIF, SLPI, KHDC3L, PRL, RHOD, CX3CL1, ADIPOR2, CD4,
MMP2, CYP3A5, HLA-F, SCNN1B, PLAC1, BDNF, F3, NANOG, AMH, PAX3, ABCG2, SHBG, KCNQ1, IL10RA, SPP1, HTRA3, HERC5, TDO2, CASP3, MTNR1B, ACVR1C, KISS1, CALR, CD200R1, CCL2,
F2, MUC16, P2RX1, PTPRC, SLC25A32, GDF9, ANGPT2, CAV1, CD72, GNLY, CPT2, PKN1, MIR21, SPHKAP, HADHA, LPL, CTTN, PIK3CA, SOX2, ADIPOR1, LEPR, GH2, MND1, GATAD1, CCL14,
TLR1, PI3, OLFM1, CGB3, MTHFR, HPSE, ACE, SPATA22, IL24, KDM5D, CFTR, FCGR3A, AHSG, CXCL12, PROK1
